Organism: Homo sapiens
Source: miEAA, NPInter mature

microRNAs (1):
hsa-miR-106a-3p

microRNA set: RP11-206L10.5
